Organism: Caenorhabditis elegans
Source: WormEnrichr library Anatomic Associations WormBase 2018
Set type: genes associated with an anatomical structure

Genes (11):
- inx-3 (Innexin-3)
- mes-3 (Polycomb protein mes-3)
- mrg-1 (Mortality factor related protein 1)
- nhr-2 (Nuclear hormone receptor family member nhr-2)
- plp-1 (Transcriptional activator plp-1)
- scc-1 (Sister chromatid cohesion protein 1)
- sdz-33 (F-box associated domain-containing protein sdz-33)
- sdz-36 (SKN-1 Dependent Zygotic transcript)
- sdz-4 (F-box domain-containing protein)
- sun-1 (Sun domain-containing protein 1)
- unc-40 (Netrin receptor unc-40)

Gene list: Caa(WBbt:0006358)
